Organism: Xenopus tropicalis
Source: Alliance of Genome Resources disease annotations
Evidence codes: IEA electronic annotation

Associated genes (1):
- ikbkb (inhibitor of kappa light polypeptide gene enhancer in B-cells, kinase beta): implicated via orthology, IEA based on IKBKB (Hsa)

Disease: immunodeficiency 15B
A severe combined immunodeficiency characterized by onset in infancy of life-threatening bacterial, fungal, and viral infections, failure to thrive, impaired differentiation and activation of immune cells, and hypo- or agammaglobulinemia but relatively normal B and T cell numbers that has material basis in homozygous or compound heterozygous mutation in the IKBKB gene on chromosome 8p11.21.
Identifier: DOID:0111959
Synonyms: IMD15B; SEVERE COMBINED IMMUNODEFICIENCY DUE TO IKK2 DEFICIENCY
Parent terms: is a autosomal recessive disease; is a severe combined immunodeficiency; is a IMMUNODEFICIENCY 15
